PD129272
Homo sapiens, Probes & Drugs

Targets (11):
- HDAC3 (histone deacetylase 3): biochemical pActivity 7.17
- HDAC2 (histone deacetylase 2): biochemical pActivity 7.17
- HDAC9 (histone deacetylase 9): biochemical pActivity 7.17
- HDAC10 (histone deacetylase 10): biochemical pActivity 7.17
- HDAC4 (histone deacetylase 4): biochemical pActivity 7.17
- HDAC6 (histone deacetylase 6): biochemical pActivity 7.17
- HDAC5 (histone deacetylase 5): biochemical pActivity 7.17
- HDAC8 (histone deacetylase 8): biochemical pActivity 7.17
- HDAC7 (histone deacetylase 7): biochemical pActivity 7.17
- HDAC1 (histone deacetylase 1): biochemical pActivity 7.17
- HDAC11 (histone deacetylase 11): biochemical pActivity 7.17
